Organism: Homo sapiens
Source: Harmonizome dataset Tabula Sapiens Gene-Cell Associations
Set type: cell type
Association: gene-cell type associations by differential expression of gene across cell types
Measurement: gene expression by RNA-seq

Genes (100):
XCR1, CLEC9A, S100B, IDO2, BATF3, OR2B11, IDO1, CD1E, TIFAB, MS4A4E, FLT3, CLNK, IFI30, WDFY4, HDAC9, FGL2, PSTPIP2, CIITA, CD1C, CRIP3, SMC1B, CPVL, PTPRE, HLA-DPA1, ST18,
KIF11, DCANP1, UBTFL1, GPR33, RNASE6, NLRP3, AREG, RGS18, APOBR, MKI67, CLEC4A, CD1B, CD74, SLC24A4, HLA-DMB, HLA-DRA, CCDC88A, PHACTR1, SHCBP1, TTN, PRPS2, IL1R2, CLEC7A, ABCA3, NREP,
HLA-DQA1, PEBP4, IRF8, SLC8A1, NAPSA, COTL1, EHHADH, ITGAX, EBI3, LYZ, LRRK2, PDE6A, KHK, AMY2B, P2RY14, HLA-DMA, ASB2, CSTB, CEL, SLAMF8, FBN2, IL18, NAV1, CTRC, CYP2E1,
GATM, PBLD, APOC1, ACP5, SLC25A4, RGS10, GNMT, AKR1B1, CRYZ, RASGRF1, MLLT11, LPCAT1, FCER1A, PKP2, EMC10, MYBPC3, CRYL1, PFKP, PPT1, C1QB, CSTA, PLEK, TOP2A, ALDH1B1, CENPF

Set: Thymus-dendritic cell
dendritic cell from thymus associated with CL_0000451 (Tabula Sapiens)
